hypotrichosis 2
Homo sapiens, DISEASES (Jensen lab), knowledge channel; confidence from 1 to 5

A hypotrichosis that has material basis in a autosomal dominant mutation of the CDSN gene on chromosome 6p21.33.

Identifier: DOID:0110699
Synonyms: HTSS; HTSS1; hypotrichosis simplex of scalp; hypotrichosis simplex of the scalp 1; hypotrichosis, Spanish type; HYPT2
Parent terms: is a autosomal dominant disease; is a hypotrichosis

Genes annotated directly (2):
- APCS (amyloid P component, serum): confidence 4, AmyCo
- CDSN (corneodesmosin): confidence 4, AmyCo
